# Chromosomal breakage induced by crosslinking agents

Organism: Homo sapiens
Source: Human Phenotype Ontology gene annotations

Increased amount of chromosomal breaks in cultured blood lymphocytes or other cells induced by treatment with DNA cross-linking agents such as diepoxybutane and mitomycin C.

Genes with this phenotype in their diseases (15):
- FANCC (FA complementation group C): Fanconi anemia complementation group C (OMIM:227645, 4/4)
- RAD51 (RAD51 recombinase): Fanconi anemia complementation group R (OMIM:617244, 2/2)
- BRCA2 (BRCA2 DNA repair associated): Fanconi anemia complementation group D1 (OMIM:605724)
- FANCL (FA complementation group L): Fanconi anemia complementation group L (OMIM:614083, 1/1)
- BRIP1 (BRCA1 interacting DNA helicase 1): Fanconi anemia complementation group J (OMIM:609054)
- PALB2 (partner and localizer of BRCA2): Fanconi anemia complementation group N (OMIM:610832, 2/2)
- COX4I1 (cytochrome c oxidase subunit 4I1): mitochondrial complex IV deficiency, nuclear type 16 (OMIM:619060, 1/1)
- FANCD2 (FA complementation group D2): Fanconi anemia complementation group D2 (OMIM:227646)
- FANCI (FA complementation group I): Fanconi anemia complementation group I (OMIM:609053, 10/10)
- FANCA (FA complementation group A): Fanconi anemia complementation group A (OMIM:227650)
- FANCF (FA complementation group F): Fanconi anemia complementation group F (OMIM:603467, 1/1)
- MAD2L2 (mitotic arrest deficient 2 like 2): Fanconi anemia complementation group V (OMIM:617243, 1/1)
- FANCE (FA complementation group E): Fanconi anemia complementation group E (OMIM:600901)
- SLX4 (SLX4 structure-specific endonuclease subunit): Fanconi anemia complementation group P (OMIM:613951, 1/1)
- UBE2T (ubiquitin conjugating enzyme E2 T): Fanconi anemia complementation group T (OMIM:616435, 2/2)

Genes in whose patients this phenotype was looked for and not seen (1):
- DCLRE1B (DNA cross-link repair 1B): dyskeratosis congenita, autosomal recessive 8 (OMIM:620133, 0/3)

Identifier: HP:0003221
Synonyms: Chromosomal breakage induced by diepoxybutane; Chromosomal breakage induced by mitomycin C
Parent terms: is a Chromosome breakage
